Set: MP:0008478 increased spleen white pulp amount
Species: Mus musculus
Database: Enrichr library MGI Mammalian Phenotype 2017
Set type: genes associated with a phenotype

Genes (21):
Apcs, B3gnt5, Bhlhe40, Bub1b, Cdkn2c, Dido1, Flt3, Foxp3, Grk6, Ighm, Ikzf1, Lyn, Mfge8, Mxi1, Ptprc, Rbm38, Slc4a4, Steap3, Tbrg1, Tnfrsf13b, Tnip1
